vesicle fusion (GO:0006906)
Danio rerio, FishEnrichr library GO Biological Process GeneRIF Predicted zscore

Set type: genes predicted for the term from their co-expression with genes already linked to it

Genes (81):
- adgra2 (adhesion G protein-coupled receptor A2)
- ahi1 (Abelson helper integration site 1)
- aldh1a2 (aldehyde dehydrogenase 1 family, member A2)
- amotl2a (angiomotin like 2a)
- and1 (actinodin1)
- and2 (actinodin2)
- aspm (assembly factor for spindle microtubules)
- cav1 (caveolin 1)
- ccdc80 (coiled-coil domain containing 80)
- cdkl1 (cyclin dependent kinase like 1 (CDC2 related kinase))
- cep72 (centrosomal protein 72)
- cfap53 (cilia and flagella associated protein 53)
- col12a1a (collagen, type XII, alpha 1a)
- col12a1b (collagen, type XII, alpha 1b)
- col1a1a (collagen, type I, alpha 1a)
- creb3l2 (cAMP responsive element binding protein 3 like 2)
- csnk1da (casein kinase 1, delta a)
- ctnna1 (catenin alpha 1)
- ctsk (cathepsin K)
- cxcl18b (chemokine (C-X-C motif) ligand 18b)
- daw1 (dynein assembly factor with WD repeats 1)
- disp1 (dispatched RND transporter family member 1)
- dmrt1 (doublesex and mab-3 related transcription factor 1)
- dnaaf4 (dynein axonemal assembly factor 4)
- drc4 (dynein regulatory complex subunit 4)
- eng (endoglin)
- erbb2 (erb-b2 receptor tyrosine kinase 2)
- fbln1 (fibulin 1)
- fermt2 (FERM domain containing kindlin 2)
- fgfr1a (fibroblast growth factor receptor 1a)
- fn1a (fibronectin 1a)
- foxj1a (forkhead box J1a)
- frem1a (Fras1 related extracellular matrix 1a)
- gna12a (G protein subunit alpha 12a)
- hes1 (hes family bHLH transcription factor 1)
- hmcn2 (hemicentin 2)
- hspg2 (heparan sulfate proteoglycan 2)
- ift54 (intraflagellar transport 54)
- igf2b (insulin like growth factor 2b)
- il6st (interleukin 6 cytokine family signal transduce)
- irag2 (inositol 1,4,5-triphosphate receptor associated 2)
- itga8 (integrin subunit alpha 8)
- itgb1a (integrin subunit beta 1a)
- kank3 (KN motif and ankyrin repeat domains 3)
- kdr (kinase insert domain receptor (a type III receptor tyrosine kinase))
- kif11 (kinesin family member 11)
- kif17 (kinesin family member 17)
- klf6a (KLF transcription factor 6a)
- ltbp3 (latent transforming growth factor beta binding protein 3)
- macf1a (microtubule actin crosslinking factor 1a)
- mmp11a (matrix metallopeptidase 11a)
- mmp14a (matrix metallopeptidase 14a (membrane-inserted))
- mmp14b (matrix metallopeptidase 14b (membrane-inserted))
- mmp2 (matrix metallopeptidase 2)
- myh9a (myosin, heavy chain 9a, non-muscle)
- myo1b (myosin IB)
- myo1cb (myosin Ic, paralog b)
- notch1b (notch receptor 1b)
- nusap1 (nucleolar and spindle associated protein 1)
- pard6gb (par-6 family cell polarity regulator gamma b)
- pdgfra (platelet-derived growth factor receptor, alpha polypeptide)
- piezo1 (piezo type mechanosensitive ion channel component 1 (Er blood group))
- piwil2 (piwi-like RNA-mediated gene silencing 2)
- pkd2 (polycystic kidney disease 2)
- plxnb2a.1 (plexin b2a, tandem duplicate 1)
- prdm5 (PR domain containing 5)
- prpf8 (pre-mRNA processing factor 8)
- quob (quattro b)
- rnf213a (ring finger protein 213a)
- rock2a (rho-associated, coiled-coil containing protein kinase 2a)
- septin9a (septin 9a)
- slc2a10 (solute carrier family 2 member 10)
- sox5 (SRY-box transcription factor 5)
- spry4 (sprouty homolog 4 (Drosophila))
- stat3 (signal transducer and activator of transcription 3 (acute-phase response factor))
- sycp1 (synaptonemal complex protein 1)
- trpv4 (transient receptor potential cation channel, subfamily V, member 4)
- vap (vascular associated protein)
- vclb (vinculin b)
- wee1 (WEE1 G2 checkpoint kinase)
- wls (Wnt ligand secretion mediator)
